microRNA set: Embryonic Stem Cells
Species: Mus musculus
Database: miEAA, miRWalk Organs mature

microRNAs (20):
- mmu-miR-470-5p
- mmu-miR-134-5p
- mmu-miR-290a-3p
- mmu-miR-295-3p
- mmu-miR-214-3p
- mmu-miR-294-3p
- mmu-miR-100-5p
- mmu-miR-10a-3p
- mmu-miR-137-5p
- mmu-miR-291a-3p
- mmu-miR-137-3p
- mmu-miR-296-5p
- mmu-miR-9-5p
- mmu-miR-466l-3p
- mmu-miR-10a-5p
- mmu-miR-293-3p
- mmu-miR-100-3p
- mmu-miR-1a-3p
- mmu-miR-292a-3p
- mmu-let-7c-5p
